Set: TG(18:3(9Z,12Z,15Z)/o-18:0/20:4(8Z,11Z,14Z,17Z))
Species: Homo sapiens
Database: Harmonizome dataset HMDB Metabolites of Enzymes
Link: http://www.hmdb.ca/metabolites/HMDB55353
Set type: metabolite
Association: protein-metabolite associations by manual literature curation
Measurement: association by literature curation

Genes (34):
- APOA1 (apolipoprotein A1)
- APOA4 (apolipoprotein A4)
- APOA5 (apolipoprotein A5)
- APOB (apolipoprotein B)
- APOC3 (apolipoprotein C3)
- APOE (apolipoprotein E)
- CD36 (CD36 molecule (CD36 blood group))
- CEL (carboxyl ester lipase)
- CES1 (carboxylesterase 1)
- CETP (cholesteryl ester transfer protein)
- CPT1A (carnitine palmitoyltransferase 1A)
- CPT1B (carnitine palmitoyltransferase 1B)
- CPT2 (carnitine palmitoyltransferase 2)
- DGAT1 (diacylglycerol O-acyltransferase 1)
- DGAT2 (diacylglycerol O-acyltransferase 2)
- LIPA (lipase A, lysosomal acid type)
- LIPC (lipase C, hepatic type)
- LIPE (lipase E, hormone sensitive type)
- LIPF (lipase F, gastric type)
- LIPG (lipase G, endothelial type)
- LPL (lipoprotein lipase)
- MGLL (monoglyceride lipase)
- MOGAT1 (monoacylglycerol O-acyltransferase 1)
- MOGAT2 (monoacylglycerol O-acyltransferase 2)
- MOGAT3 (monoacylglycerol O-acyltransferase 3)
- MTTP (microsomal triglyceride transfer protein)
- P4HB (prolyl 4-hydroxylase subunit beta)
- PLB1 (phospholipase B1)
- PNLIP (pancreatic lipase)
- PNLIPRP1 (pancreatic lipase related protein 1)
- PNLIPRP2 (pancreatic lipase related protein 2 (gene/pseudogene))
- PNPLA3 (patatin like domain 3, 1-acylglycerol-3-phosphate O-acyltransferase)
- PNPLA4 (patatin like domain 4, phospholipase and triacylglycerol lipase)
- SLC27A1 (solute carrier family 27 member 1)
